GO term: positive regulation of protein localization to cilium
Species: Canis lupus familiaris
Database: Gene Ontology annotations
Description: Any process that activates or increases the frequency, rate or extent of protein localization to cilium.
Identifier: GO:1903566
Synonyms: up regulation of protein localization to cilium; up-regulation of protein localization to cilium; upregulation of protein localization to cilium
Parent terms: is a regulation of protein localization to cilium; is a positive regulation of protein localization
Regulates: positively regulates protein localization to cilium
Child terms with annotated genes: positive regulation of protein localization to ciliary membrane (1)
Aspect: biological process
Evidence codes: IEA electronic annotation

Genes annotated directly: involved in, IEA (5):
- CCDC88A (coiled-coil domain containing 88A)
- CROCC (ciliary rootlet coiled-coil, rootletin)
- DZIP1 (DAZ interacting zinc finger protein 1)
- ENTR1 (endosome associated trafficking regulator 1)
- GSK3B (glycogen synthase kinase 3 beta)

Further genes annotated to more specific terms (1):
- EFCAB7 (EF-hand calcium binding domain 7)
